Disease: congenital muscular dystrophy-dystroglycanopathy type A6
Species: Xenopus tropicalis
Database: Alliance of Genome Resources disease annotations
Description: A congenital muscular dystrophy-dystroglycanopathy type A that has material basis in homozygous or compound heterozygous mutation in LARGE on 22q12.3.
Identifier: DOID:0111242
Synonyms: congenital muscular dystrophy-dystroglycanopathy with brain and eye anomalies type A6; MDDGA6; muscular dystrophy-dystroglycanopathy (congenital with brain and eye anomalies), type A, 6; Walker-Warburg syndrome or muscle-eye-brain disease, LARGE-related
Parent terms: is a congenital muscular dystrophy-dystroglycanopathy type A
Evidence codes: IEA electronic annotation

Associated genes (1):
- large1 (LARGE xylosyl- and glucuronyltransferase 1): implicated via orthology, IEA based on LARGE1 (Hsa)
